Organism: Rattus norvegicus
Source: Rat Genome Database disease ontology annotations
Further genes annotated only to more specific terms: 1926
Evidence codes: ISO sequence orthology

Genes annotated directly (9):
- Epas1 (endothelial PAS domain protein 1): ISO PMID:14608355
- Por (cytochrome p450 oxidoreductase): ISO PMID:15793702
- Lmbr1 (limb development membrane protein 1): ISO PMID:11090342
- Rarg (retinoic acid receptor, gamma): ISO from CTD PMID:9142499
- Tgfb2 (transforming growth factor, beta 2): ISO from CTD PMID:9217007
- Abl1 (ABL proto-oncogene 1, non-receptor tyrosine kinase): ISO from CTD PMID:28288113
- Foxc2 (forkhead box C2): ISO from CTD PMID:9106663
- Tmco1 (transmembrane and coiled-coil domains 1): ISO from CTD PMID:20018682
- Ski (Ski proto-oncogene): ISO from CTD PMID:9284043

Disease: Musculoskeletal Abnormalities
Congenital structural abnormalities and deformities of the musculoskeletal system.
Identifier: DOID:9005004
Synonyms: Musculoskeletal Abnormality
Parent terms: is a musculoskeletal system disease; is a Congenital Abnormalities
Child terms with annotated genes: campomelic dysplasia (1); ZTTK syndrome (1); acromesomelic dysplasia, Grebe type (1); CLOVES syndrome (3); Kleefstra syndrome 2 (1); laryngomalacia (69); arthrogryposis multiplex congenita (118); microcephaly, short stature, and limb abnormalities (1); Stolerman neurodevelopmental syndrome (2); Klippel-Feil syndrome (8); gastroschisis (11); synostosis (330); Hajdu-Cheney syndrome (3); Immunoskeletal Dysplasia with Neurodevelopmental Abnormalities (1); Cohen-Gibson Syndrome (1); Funnel Chest (130); Imagawa-Matsumoto Syndrome (1); NEUROFACIOSKELETAL SYNDROME WITH OR WITHOUT RENAL AGENESIS (1); OPHTHALMOPLEGIA, EXTERNAL, WITH RIB AND VERTEBRAL ANOMALIES (1); Tracheobronchomalacia (25); Intellectual Developmental Disorder with Nasal Speech, Dysmorphic Facies, and Variable Skeletal Anomalies (1); congenital heart defects and skeletal malformations syndrome (1); Pectus Carinatum (86); Sacral Agenesis with Vertebral Anomalies (1); NEURODEVELOPMENTAL DISORDER WITH HYPOTONIA, DYSMORPHIC FACIES, AND SKELETAL ANOMALIES, WITH OR WITHOUT SEIZURES (1); Congenital Hip Dislocation (112); Absent Patella (1); Congenital Limb Deformities (702); INTELLECTUAL DEVELOPMENTAL DISORDER WITH SHORT STATURE AND VARIABLE SKELETAL ANOMALIES (1); Steel Syndrome (1); NEURODEVELOPMENTAL DISORDER WITH NEUROMUSCULAR AND SKELETAL ABNORMALITIES (1); Craniofacial Abnormalities (1629); Short stature with nonspecific skeletal abnormalities (6)
